microRNA set: LRRC70
Species: Homo sapiens
Database: miEAA, miRTarBase mature

microRNAs (1):
- hsa-miR-335-5p
